Gene group: AH domain containing
Species: Homo sapiens
Database: HGNC gene groups
Description: References: PMID:23695357, PMID:29768204.
Identifier: HGNC group 1921
Parent terms: subgroup of AH/BAR superfamily

Members (5):
PICK1 ARFIP2 ARFIP1 ICA1 ICA1L
